Set: Hematuria
Species: Homo sapiens
Database: Enrichr library PheWeb 2019
Set type: genes mapped to variants associated with a trait
Resource: http://pheweb.sph.umich.edu/

Genes (24):
ABCB5, ZNF334, MCUR1, CAPN8, ITGB8, PTHLH, DYTN, C17orf67, GALNT18, NAP1L1, SUGCT, LIPI, PTGER4, ZNF727, DSC3, RPL38, MEF2C, DLGAP2, DSEL, NEDD4L, TNFSF4, PPP1R3C, TLK1, KIF2B
